Organism: Homo sapiens
Source: Gene Ontology annotations
Aspect: molecular function
Evidence codes: EXP inferred from experiment; IDA direct assay; IEA electronic annotation; ISS sequence or structural similarity

Genes annotated directly (2):
- ACSL1 (acyl-CoA synthetase long chain family member 1): enables, IEA; ISS
- SLC27A2 (solute carrier family 27 member 2): enables, EXP PMID:10198260; IDA PMID:10198260; IEA

GO term: phytanate-CoA ligase activity
Catalysis of the reaction: ATP + CoA + phytanate = AMP + diphosphate + H+ + phytanoyl-CoA.
Identifier: GO:0050197
Parent terms: is a CoA-ligase activity
